Organism: Xenopus laevis
Source: Gene Ontology annotations
Aspect: biological process
Evidence codes: IDA direct assay

Genes annotated directly (1):
- htr1a.L (5-hydroxytryptamine (serotonin) receptor 1A, G protein-coupled L homeolog): acts upstream of or within, IDA PMID:9878840

Further genes annotated to more specific terms (6):
- prkdc.L (protein kinase, DNA-activated, catalytic subunit L homeolog)
- ccnd1.L (cyclin D1 L homeolog)
- prmt2.L (protein arginine methyltransferase 2 L homeolog)
- fbxo31.S (F-box protein 31 S homeolog)
- fbxo31.L (F-box protein 31 L homeolog)
- cdc7.L

GO term: regulation of G1/S transition of mitotic cell cycle
Any signaling pathway that modulates the activity of a cell cycle cyclin-dependent protein kinase to modulate the switch from G1 phase to S phase of the mitotic cell cycle.
Identifier: GO:2000045
Parent terms: is a regulation of mitotic cell cycle phase transition; is a regulation of cell cycle G1/S phase transition
Regulates: regulates G1/S transition of mitotic cell cycle
Child terms with annotated genes: positive regulation of G1/S transition of mitotic cell cycle (1); negative regulation of G1/S transition of mitotic cell cycle (5)
